nemaline myopathy 5C
Danio rerio, Alliance of Genome Resources disease annotations

A nemaline myopathy that has material basis in autosomal dominant inheritance of a homozygous or compound heterozygous mutation in the TNNT1 gene on chromosome 19q13.

Identifier: DOID:0081375
Synonyms: NEM5C; NEMALINE MYOPATHY 5C, AUTOSOMAL DOMINANT
Parent terms: is a autosomal dominant disease; is a nemaline myopathy 5
Evidence codes: IEA electronic annotation

Associated genes (1):
- tnnt1 (troponin T type 1 (skeletal, slow)): implicated via orthology, IEA based on TNNT1 (Hsa)
